Organism: Mus musculus
Source: miEAA, GO Annotations indirect mature

microRNAs (5):
- mmu-miR-126a-5p
- mmu-miR-15a-5p
- mmu-miR-16-5p
- mmu-miR-181a-5p
- mmu-miR-7b-5p

microRNA set: lymphocyte migration into lymphoid organs (GO:0097021)
